# inosine biosynthetic process (GO:0046103)

Organism: Danio rerio
Source: FishEnrichr library GO Biological Process GeneRIF Predicted zscore
Set type: genes predicted for the term from their co-expression with genes already linked to it

Genes (88):
- actl6a (actin like 6A)
- ajuba (ajuba LIM protein)
- akt2 (AKT serine/threonine kinase 2)
- alcamb (activated leukocyte cell adhesion molecule b)
- anln (anillin, actin binding protein)
- arf1 (ARF GTPase 1)
- aspm (assembly factor for spindle microtubules)
- cad (carbamoyl-phosphate synthetase 2, aspartate transcarbamylase, and dihydroorotase)
- carm1 (coactivator associated arginine methyltransferase 1)
- cdk2 (cyclin dependent kinase 2)
- celf1 (cugbp, Elav-like family member 1)
- cemip2 (cell migration inducing hyaluronidase 2)
- cers2b (ceramide synthase 2b)
- chd7 (chromodomain helicase DNA binding protein 7)
- chd8 (chromodomain helicase DNA binding protein 8)
- col18a1a (collagen type XVIII alpha 1 chain a)
- csad (cysteine sulfinic acid decarboxylase)
- ctcf (CCCTC-binding factor (zinc finger protein))
- ctnna1 (catenin alpha 1)
- ctnnb2 (catenin, beta 2)
- cyp2aa9 (cytochrome P450, family 2, subfamily AA, polypeptide 9)
- ddx39ab (DExD-box helicase 39Ab)
- ddx46 (DEAD-box helicase 46)
- dld (deltaD)
- dvl2 (dishevelled segment polarity protein 2)
- eftud2 (elongation factor Tu GTP binding domain containing 2)
- elavl1a (ELAV like RNA binding protein 1a)
- esco2 (establishment of sister chromatid cohesion N-acetyltransferase 2)
- ewsr1a (EWS RNA binding protein 1a)
- fbl (fibrillarin rRNA 2'-O-methyltransferase)
- fgfr1a (fibroblast growth factor receptor 1a)
- frem1b (Fras1 related extracellular matrix 1b)
- fzd7a (frizzled class receptor 7a)
- gli2b (GLI family zinc finger 2b)
- gpc4 (glypican 4)
- gspt1l (G1 to S phase transition 1, like)
- hcfc1a (host cell factor C1a)
- hdac1 (histone deacetylase 1)
- heatr1 (HEAT repeat containing 1)
- igf2bp1 (insulin like growth factor 2 mRNA binding protein 1)
- inppl1a (inositol polyphosphate phosphatase like 1a)
- krt8 (keratin 8)
- lama1 (laminin subunit alpha 1)
- lamb1a (laminin subunit beta 1a)
- med24 (mediator complex subunit 24)
- metap2b (methionyl aminopeptidase 2b)
- mthfd1b (methylenetetrahydrofolate dehydrogenase (NADP+ dependent) 1b)
- ncapd2 (non-SMC condensin I complex, subunit D2)
- ncaph (non-SMC condensin I complex, subunit H)
- nolc1 (nucleolar and coiled-body phosphoprotein 1)
- nucleolin (nucleolin multifunctional protein)
- panx1a (pannexin 1a)
- pard6gb (par-6 family cell polarity regulator gamma b)
- pcna (proliferating cell nuclear antigen)
- pes1 (pescadillo ribosomal biogenesis factor 1)
- plxnb2a.1 (plexin b2a, tandem duplicate 1)
- prpf8 (pre-mRNA processing factor 8)
- prps1a (phosphoribosyl pyrophosphate synthetase 1A)
- rab11a (RAB11a, member RAS oncogene family)
- racgap1 (Rac GTPase activating protein 1)
- rad21a (RAD21 cohesin complex component a)
- rarab (retinoic acid receptor, alpha b)
- ror2 (receptor tyrosine kinase-like orphan receptor 2)
- ruvbl2 (RuvB-like AAA ATPase 2)
- sae1 (SUMO1 activating enzyme subunit 1)
- sall4 (spalt-like transcription factor 4)
- sec13 (SEC13 homolog, nuclear pore and COPII coat complex component)
- sec31a (SEC31 homolog A, COPII coat complex component)
- selenoh (selenoprotein H)
- slc16a1b (solute carrier family 16 member 1b)
- slc2a10 (solute carrier family 2 member 10)
- smad5 (SMAD family member 5)
- smarca4a (SWI/SNF related BAF chromatin remodeling complex subunit ATPase 4a)
- smarcc1a (SWI/SNF related BAF chromatin remodeling complex subunit C1a)
- smo (smoothened, frizzled class receptor)
- snai1a (snail family zinc finger 1a)
- ssrp1a (structure specific recognition protein 1a)
- tfap2a (transcription factor AP-2 alpha)
- tnpo2a (transportin 2a)
- top2a (DNA topoisomerase II alpha)
- ttk (ttk protein kinase)
- utp25 (UTP25 small subunit processor component)
- vangl2 (VANGL planar cell polarity protein 2)
- wee1 (WEE1 G2 checkpoint kinase)
- wls (Wnt ligand secretion mediator)
- wnt5b (wingless-type MMTV integration site family, member 5b)
- yap1 (Yes1 associated transcriptional regulator)
- ybx1 (Y box binding protein 1)
